Organism: Homo sapiens
Source: DGIdb

Targets (5):
- KDM4E (lysine demethylase 4E): DTC
- KDM4A (lysine demethylase 4A): DTC
- NFE2L2 (NFE2 like bZIP transcription factor 2): DTC
- EHMT2 (euchromatic histone lysine methyltransferase 2): DTC
- AR (androgen receptor): DTC

Compound: DIETHYLCARBAMAZINE CITRATE
